microRNA set: regulation of autophagosome maturation (GO:1901096)
Species: Rattus norvegicus
Database: miEAA, GO Annotations indirect mature

microRNAs (1):
rno-miR-152-3p
